Organism: Mus musculus
Source: Enrichr library Allen Brain Atlas
Set type: genes expressed above or below the brain average in a brain structure
Resource: http://www.brain-map.org/

Up-regulated or higher (301):
Abca13, Abcc12, Acbd4, Adamts18, Agbl3, Prg3, Aldh1b1, Alox15, Ap2m1, Arhgef7, Arx, Asb7, Asxl3, Azin1, B3gat1, Bard1, Bbs10, Bcl11a, Bpi, Bub1b, C11ORF96, C14ORF80, C17ORF58, C19ORF57, C19ORF68,
C1ORF177, C1ORF52, C1qtnf4, Cacna1d, Camk2d, Cask, Cbx5, Ccl5, Ccn1, Ccnd2, Cdc25c, Cdc42se1, Cdh16, Cdhr1, Cdk18, Cep63, Cetn3, Chd1l, Cimap1c, Cinp, Cnga1, Cnih2, Cnr1, Cntrob, Col4a2,
Col6a1, COMMD3-BMI1, Cort, Cox15, Cpne8, Cpsf4l, Crisp1, Crisp2, Crtac1, Cryba4, Cxcr4, Cyb561d1, Cytip, Dcx, Derl3, Dlx2, Dnajb9, Dnajc24, Dpp4, Dpy19l1, Dpys, Dscaml1, Dyrk1a, Ehf, Eid2b,
Emid1, Emp1, Eomes, Fam163b, Fam3c, Fat3, Fbln2, Fbxl6, Fgf4, Fgf8, Figla, Filip1, Fjx1, Fosl2, Foxm1, Foxred2, Gabrr1, Gadd45g, Galnt4, Gask1b, Gata2, Gatc, Gcnt1, Gdpd3, Gmpr,
Gng4, Gng7, Gnpda2, Golga4, Gp1bb, Gpank1, Gpat2, Gpr141, Gpr142, Gpr65, Gprc5a, Gria3, Gse1, Gtf2h1, Gtf3c6, Gzma, Hcrtr2, Heatr1, Hes1, Hivep3, Hnf1a, Homer2, Hoxa10, Hs3st1, Ift74,
Igsf21, Il1rn, Il5, Inhba, Ipo13, Ism1, Kank3, Kcnb2, Kiss1, Klhl14, Krt15, Nrl, Lgr6, Liph, Lipt1, LOC646862, Lratd1, Lrrc63, Lrrn3, Lrrtm4, Lsm14a, Man2b2, Map3k1, Map3k10, Mas1,
Mcm3ap, Mcph1, Med11, Mgat4c, Mmp7, Mn1, Ms4a13, Ms4a3, Msl3, MZT2A, Nab1, Nav1, Ncor1, Ndst3, Ndst4, Nectin1, Negr1, Neu2, Nfia, Nhp2, Nmb, Nmt2, Noc2l, Npffr2, Nphp1,
Nr2c1, Ociad2, Or10w1, Or1q1, Oxtr, Palm3, Pan3, Pbx3, Pcdha9, Pcsk5, Pdcd5, Pde6b, Pdgfc, Peli1, Per1, Pgap1, Phf2, Phka1, Pid1, Pkp4, Pla2g4c, Plekha2, Plin1, Ccn3, Pnrc1,
Pou3f4, Ppfibp1, Ppp1r3c, Prim1, Prokr2, Prom1, Prpsap1, Prr15l, Prss23, Psma8, Ptges, Ptgs1, Ptn, Ptp4a1, Ptp4a3, Ptprg, Pum1, Rac2, Rad17, Rapgef6, Rarb, Rasa2, Rbm17, Rbm6, Rcvrn,
Rftn1, Rims4, Rnasel, Robo2, Rpp21, Rwdd4a, Scml4, Scn10a, Sebox, Sec24d, Sec61a2, Sla, Sigirr, Slc12a1, Slc13a2, Slc22a14, Slc26a3, Slc30a10, Slc60a1, Slc9a9, Slitrk4, Slpi, Snapc2, Sntg2, Sox4,
Sp8, Spata13, Spata16, St3gal1, Stk40, Tbc1d10c, Tbx2, Tbx6, Tchhl1, Tead4, Polk, Tfpi2, Tmem121, Tmem240, Tmem40, Tmtc3, Top2b, Tpbg, Trex1, Trim40, Trim42, Trim55, Trpc4, Trpm5, Trps1,
Tshr, Txndc17, Uba7, Usp21, Ust, Vamp2, Vcl, Vipr2, Vsig2, Vstm2b, Wnt7b, Xkr4, Xpc, Ybx1, Ydjc, Zbtb2, Zbtb40, Zfp503, Zfp513, Zfp661, Zfp90, Zfr, Zhx1, ZNF595, ZNF839,
Zscan12

Down-regulated or lower (300):
Pals1, OR1S1, Agmat, Csgalnact2, Gpam, Syt8, Ccdc82, Gna13, Lmtk3, Fzd9, Nat9, Efemp2, Recql4, Prodh2, Hmx3, Traf2, Orc3, Zfp609, Ubfd1, Grsf1, Cyp26b1, Adprhl1, ZNF665, Or51s1, Cep350,
Zfp521, Glb1l2, Col4a5, Cytl1, Nodal, Irx1, Mthfd1, Epha8, Plaat3, Ampd2, Arhgef40, Gabrq, G6pc3, Snx6, Glrx5, Mmaa, Exosc4, E2f2, Bend6, Spn, Smpdl3b, KIAA1522, Slc16a6, Adcy7, Nhs,
Tnfrsf1a, Cstb, Kbtbd2, ZNF559-ZNF177, C1ORF228, Ephb2, Col15a1, Sntn, Parp4, Pepd, Hdhd3, Eml3, Aga, Gck, Aldoc, Rnf115, Hoxc4, A1bg, Ghsr, Elovl1, Grb10, Aifm2, Msgn1, Crebl2, Txndc8,
Igfals, Atp13a4, C4ORF50, Snx31, Mphosph6, Slc25a13, Fan1, Gjb6, Cd55, Il6st, Wwtr1, Spg7, Apeh, Shox2, Ace, Gzmk, Mastl, Pcnx3, Taf13, Shh, Lamtor2, Prss56, Gpr87, Osbpl9, Timm17b,
Clic6, Nuak2, M6pr, Etfrf1, Gpr108, Pparg, Rimklb, Irag1, Slc1a6, Mab21l1, Olig3, Clcn5, Yipf2, Gys2, Kcnmb2, Vwf, Fggy, Acadl, Dnase1, Ndufb2, Akap12, C11ORF74, Slc27a2, Cdkl4, Pcdh7,
Itprid1, Fntb, Lrguk, Glp1r, Mtss1, Pygb, Arap1, Gpld1, Ccbe1, Fgfbp3, CYP4A22, Tmprss11e, C17ORF53, Unc5cl, Ankrd55, Flnb, Kcnj16, Cfap100, DUSP13, Slc29a4, Rgs17, Hsd17b11, Poglut1, Dock11, Ppox,
Scn9a, Il33, Cenpw, Hspb8, Stard10, Il9r, Atmin, Cfl2, Greb1, Sin3a, Dsg3, Slc25a33, Klhdc10, Glb1, Cldn14, Coq6, Wnt9a, Sdsl, Mrap2, Dbx1, Rdm1, Cpt1a, Zfp512, Vat1l, Tead1,
Ino80d, Spink8, As3mt, Mill2, Rnf152, Ptprcap, Rcan3, C9ORF117, Dennd1b, Trmt112, Prkaa1, Styk1, Crot, Jund, Dbp, Fbxw8, Znhit6, Whrn, Ofd1, C16ORF70, Il1r1, Nfic, Slc17a3, Sgpp2, Recql5,
Spag4, Ccdc68, Lgals2, Gsdmd, Fam149a, Maea, Mad1l1, REN, Lat, Chst8, Eif2b3, Atp4a, Kank4, Lmf1, Stap2, Tsc22d4, Gckr, Pno1, Lrrcc1, Dppa5a, Sfxn4, Ncr1, Fbxo10, Plcb4, Rbms3,
Ggct, Eci2, Spata4, Angpt4, Ltbp3, Mafk, Krt27, Slc35e4, C2cd2, Cct8, Pdcd2, Dgcr2, Yars1, Rnaseh1, Cubn, Mtbp, Ccdc54, Emx1, Nxn, Atp1a4, Foxo4, Tmem208, Nt5c2, ZNF566, Dnajc1,
Tmem126b, Cops9, Or51d1, Msto1, Emb, Fam120b, Letmd1, Spag6, Ankrd24, Plin5, Ak8, Naa50, Folr1, Dio1, LOC100652824, Mpp4, Carmil3, Cables1, Slc5a9, Adpgk, Nova1, Mrpl47, Cd83, LOC100130301, Entpd3,
Eci1, Nrf1, Zfp37, Ucp3, Tns2, Hes7, Plg, Bloc1s1, Pars2, Rragb, Otx2, F2r, Stat5a, S100a13, Cript, Ttc21a, Piwil4, Arl6ip4, Fgf20, Agtr2, Washc3, Sncg, Fbln1, Smg6, Fam76b

Gene set: layer 2 of AOV cortex
